Organism: Xenopus laevis
Source: Gene Ontology annotations
Aspect: molecular function
Evidence codes: IEA electronic annotation

Genes annotated directly: enables, IEA (4):
fut2.L, fut1.L, fut2.S, fut1.S

GO term: galactoside 2-alpha-L-fucosyltransferase activity
Catalysis of the reaction: GDP-L-fucose + beta-D-galactosyl-R = GDP + alpha-L-fucosyl-(1,2)-beta-D-galactosyl-R.
Identifier: GO:0008107
Synonyms: alpha(1,2)-L-fucosyltransferase activity
Parent terms: is a alpha-(1,2)-fucosyltransferase activity
